heart formation
Bos taurus, Gene Ontology annotations

The developmental process pertaining to the initial formation of the heart from unspecified parts. This process begins with the specific processes that contribute to the appearance of the heart field and the arrival of cardiac neural crest to the heart region. The process ends when the structural rudiment is recognizable.

Identifier: GO:0060914
Parent terms: is a animal organ formation; part of heart morphogenesis
Child terms with annotated genes: heart field specification (6); cell migration involved in heart formation (1)
Aspect: biological process
Evidence codes: IEA electronic annotation; ISS sequence or structural similarity

Genes annotated directly (2):
- EMP2 (epithelial membrane protein 2): involved in, ISS
- RBM20 (RNA binding motif protein 20): involved in, IEA

Further genes annotated to more specific terms (6):
- MESP1 (mesoderm posterior bHLH transcription factor 1)
- BMP4 (bone morphogenetic protein 4)
- LRP2 (LDL receptor related protein 2)
- FOXH1 (forkhead box H1)
- MEF2C (myocyte enhancer factor 2C)
- WNT5A (Wnt family member 5A)
